Geodia cydonium: curated Gene Ontology annotations
Source: UniProt-GOA
Evidence codes: ISS sequence or structural similarity

GTPase activity (molecular function, GO:0003924)
- SRP54 (Signal recognition particle subunit SRP54): enables, ISS
- P24498 (Ras-like protein): enables, ISS

cytoplasm (cellular component, GO:0005737)
- SRP54: located in, ISS

endoplasmic reticulum (cellular component, GO:0005783)
- SRP54: located in, ISS

nuclear speck (cellular component, GO:0016607)
- SRP54: located in, ISS
